Organism: Homo sapiens
Source: miEAA, GO Annotations indirect mature

microRNAs (99):
hsa-miR-1-3p hsa-miR-124-3p hsa-miR-1253 hsa-miR-125b-5p hsa-miR-1275 hsa-miR-1296-3p hsa-miR-130b-3p hsa-miR-1470 hsa-miR-151a-5p hsa-miR-151b hsa-miR-17-5p hsa-miR-181a-5p hsa-miR-181b-5p hsa-miR-181c-5p hsa-miR-181d-5p hsa-miR-183-3p hsa-miR-186-3p hsa-miR-18a-3p hsa-miR-194-3p hsa-miR-196b-3p hsa-miR-19b-3p hsa-miR-218-5p hsa-miR-219a-2-3p hsa-miR-219b-3p hsa-miR-26b-5p
hsa-miR-27b-3p hsa-miR-27b-5p hsa-miR-28-5p hsa-miR-3130-3p hsa-miR-3134 hsa-miR-3139 hsa-miR-3156-5p hsa-miR-320b hsa-miR-331-3p hsa-miR-335-5p hsa-miR-3616-3p hsa-miR-3670 hsa-miR-3689d hsa-miR-378g hsa-miR-3938 hsa-miR-4262 hsa-miR-4290 hsa-miR-4424 hsa-miR-4434 hsa-miR-4436b-3p hsa-miR-4447 hsa-miR-4452 hsa-miR-4472 hsa-miR-4502 hsa-miR-4516
hsa-miR-4519 hsa-miR-4525 hsa-miR-4531 hsa-miR-4534 hsa-miR-4632-5p hsa-miR-4665-5p hsa-miR-4666b hsa-miR-4667-3p hsa-miR-4680-3p hsa-miR-4723-5p hsa-miR-4733-5p hsa-miR-4779 hsa-miR-4793-3p hsa-miR-4802-5p hsa-miR-5010-5p hsa-miR-5193 hsa-miR-5585-3p hsa-miR-5588-3p hsa-miR-5698 hsa-miR-5703 hsa-miR-615-3p hsa-miR-625-5p hsa-miR-628-5p hsa-miR-642a-3p hsa-miR-642a-5p
hsa-miR-642b-3p hsa-miR-664b-5p hsa-miR-665 hsa-miR-6735-5p hsa-miR-6768-3p hsa-miR-6780a-3p hsa-miR-6799-5p hsa-miR-6825-5p hsa-miR-6851-5p hsa-miR-6870-5p hsa-miR-6879-5p hsa-miR-6894-5p hsa-miR-708-5p hsa-miR-7111-5p hsa-miR-7154-3p hsa-miR-765 hsa-miR-766-5p hsa-miR-7843-5p hsa-miR-7854-3p hsa-miR-8082 hsa-miR-8087 hsa-miR-885-5p hsa-miR-95-5p hsa-miR-98-5p

microRNA set: histone lysine methylation (GO:0034968)
